Organism: Homo sapiens
Source: miEAA, NPInter mature

microRNAs (1):
- hsa-miR-494-3p

microRNA set: TPI1P2
